microRNA set: response to human chorionic gonadotropin
Species: Homo sapiens
Database: miEAA, miRPathDB GO Biological process mature

microRNAs (1):
hsa-miR-433-5p
